Organism: Homo sapiens
Source: miEAA, NPInter mature

microRNAs (30):
- hsa-miR-3129-5p
- hsa-miR-340-5p
- hsa-miR-323a-3p
- hsa-miR-21-3p
- hsa-miR-369-3p
- hsa-miR-582-3p
- hsa-miR-96-5p
- hsa-miR-4676-3p
- hsa-miR-892c-3p
- hsa-miR-182-3p
- hsa-miR-543
- hsa-miR-181b-3p
- hsa-miR-655-3p
- hsa-miR-1271-3p
- hsa-miR-489-3p
- hsa-miR-211-3p
- hsa-miR-145-3p
- hsa-miR-5195-3p
- hsa-miR-202-3p
- hsa-miR-375-3p
- hsa-miR-452-3p
- hsa-miR-409-5p
- hsa-miR-590-3p
- hsa-miR-199b-5p
- hsa-miR-374c-5p
- hsa-miR-382-5p
- hsa-miR-204-3p
- hsa-miR-199a-5p
- hsa-miR-186-3p
- hsa-miR-4262

microRNA set: NONHSAG044150
